# RIFAPENTINE

Organism: Homo sapiens
Source: Probes & Drugs

Targets (11):
- AR (androgen receptor): biochemical pActivity 4.59
- ABCC2 (ATP binding cassette subfamily C member 2): cellular pActivity 4.79
- KCNH2 (potassium voltage-gated channel subfamily H member 2): biochemical pActivity 5.92
- RPOB: inhibitor; drug target
- ABCB11 (ATP binding cassette subfamily B member 11): cellular pActivity 5.0
- RPOZ: inhibitor; drug target
- RPOC: inhibitor; drug target
- RPOA: inhibitor; drug target
- ABCC4 (ATP binding cassette subfamily C member 4 (PEL blood group)): cellular pActivity 4.45
- PTGS1 (prostaglandin-endoperoxide synthase 1): biochemical pActivity 4.56
- ABCC3 (ATP binding cassette subfamily C member 3): cellular pActivity 4.09
